dopaminergic neuron axon guidance
Sus scrofa, Gene Ontology annotations

The chemotaxis process that directs the migration of an axon growth cone of a dopaminergic neuron to a specific target site in response to a combination of attractive and repulsive cues.

Identifier: GO:0036514
Synonyms: DA axon guidance; dopaminergic axon guidance; mdDA axon guidance
Parent terms: is a axon guidance
Child terms with annotated genes: chemorepulsion of dopaminergic neuron axon (1)
Aspect: biological process
Evidence codes: IEA electronic annotation

Genes annotated directly (2):
- FZD3 (frizzled class receptor 3): involved in, IEA
- VANGL2 (VANGL planar cell polarity protein 2): involved in, IEA

Further genes annotated to more specific terms (1):
WNT5A
